Organism: Homo sapiens
Source: Human Phenotype Ontology gene annotations

Genes with this phenotype in their diseases (22):
- C2CD3 (C2 domain containing 3 centriole elongation regulator): Orofaciodigital syndrome type 14 (ORPHA:434179, frequent)
- CD96 (CD96 molecule): C syndrome (ORPHA:1308, frequent); C syndrome (OMIM:211750)
- CHUK (component of inhibitor of nuclear factor kappa B kinase complex): Bartsocas-Papas syndrome 2 (OMIM:619339, 1/1)
- CPLANE1 (ciliogenesis and planar polarity effector complex subunit 1): orofaciodigital syndrome type 6 (OMIM:277170, 4/10)
- DDX59 (DEAD-box helicase 59): Orofaciodigital syndrome type 5 (ORPHA:2919, frequent)
- DYNC2LI1 (dynein cytoplasmic 2 light intermediate chain 1): short-rib thoracic dysplasia 15 with polydactyly (OMIM:617088)
- EFTUD2 (elongation factor Tu GTP binding domain containing 2): Mandibulofacial dysostosis-microcephaly syndrome (ORPHA:79113, frequent)
- FLNA (filamin A): Terminal osseous dysplasia-pigmentary defects syndrome (ORPHA:88630, frequent); terminal osseous dysplasia-pigmentary defects syndrome (OMIM:300244, 2/3)
- GLI3 (GLI family zinc finger 3): Pallister-Hall syndrome (ORPHA:672, frequent)
- HYAL2 (hyaluronidase 2): Muggenthaler-Chowdhury-Chioza syndrome (OMIM:621063, 1/1)
- IFT140 (intraflagellar transport 140): short-rib thoracic dysplasia 9 with or without polydactyly (OMIM:266920, 1/1)
- IFT57 (intraflagellar transport 57): orofaciodigital syndrome 18 (OMIM:617927)
- KIAA0586 (KIAA0586): short-rib thoracic dysplasia 14 with polydactyly (OMIM:616546, 2/8)
- NEK1 (NIMA related kinase 1): orofaciodigital syndrome II (OMIM:252100, frequent)
- OFD1 (OFD1 centriole and centriolar satellite protein): Orofaciodigital syndrome type 1 (ORPHA:2750, very frequent)
- PRKACA (protein kinase cAMP-activated catalytic subunit alpha): cardioacrofacial dysplasia 1 (OMIM:619142, 2/2)
- PRKACB (protein kinase cAMP-activated catalytic subunit beta): cardioacrofacial dysplasia 2 (OMIM:619143, 1/4)
- SCNM1 (sodium channel modifier 1): orofaciodigital syndrome 19 (OMIM:620107, 3/4)
- TBC1D32 (TBC1 domain family member 32): orofaciodigital syndrome IX (OMIM:258865)
- TCTN3 (tectonic family member 3): orofaciodigital syndrome IV (OMIM:258860)
- TELO2 (telomere maintenance 2): TELO2-related intellectual disability-neurodevelopmental disorder (OMIM:616954, 1/6)
- ZRSR2 (zinc finger CCCH-type, RNA binding motif and serine/arginine rich 2): orofaciodigital syndrome 21 (OMIM:301132, 2/8)

Phenotype: Accessory oral frenulum
Extra fold of tissue extending from the alveolar ridge to the inner surface of the upper or lower lip.
Identifier: HP:0000191
Synonyms: Accessory oral frenum; Extra oral frenulum; Extra oral frenum; Multiple oral frenula; Supernumerary oral frenulum; Supernumerary oral frenum
Parent terms: is a Abnormal oral frenulum morphology
